Gene list: HCC827
Species: Homo sapiens
Database: Enrichr library DepMap WG CRISPR Screens Broad CellLines 2019
Set type: genes whose CRISPR knockout reduces the fitness of a cancer cell line
Resource: https://depmap.org/

Genes (343):
GTPBP8, CCP110, DPPA5, MEX3A, TUBB4B, STAMBP, GNL1, EFR3A, ARMC5, TIPRL, CSKMT, BTBD17, ITGA5, NDUFS3, PRP4K, UBE2C, PEX26, HSD17B4, GTF2H2, WBP1L, SMG8, CAMLG, PRKAR2A, CNOT7, SREBF1,
GABPB1, FIBP, GON4L, WBP4, H3-3B, PDZK1IP1, ODF1, PSRC1, LIG3, BRAP, TFB1M, XRCC1, MIMS1, MRM2, OS9, POLR1G, CSH2, CHD1, PDE12, ZNHIT1, SLC25A28, NSRP1, TBP, HERC2, ZNF593,
SCNM1, ACAD9, POC1A, CTDSPL2, RHPN1, SPRING1, CARS2, USH1G, UAP1, AVPR1A, PAGR1, FCHO2, E2F3, MRPS18C, MT1G, USP1, FRG2C, CAPNS1, LIN54, CR1L, CCNC, CDK8, RPUSD4, CAND1, LTB4R2,
WAPL, DNAJB12, XYLT2, PIP5K1A, HAP1, GPHRA, KMT2D, VDAC1, RPRD2, P3H4, ABCD3, ACLY, H2BC18, MYL12B, SACK1H, ZC3HC1, DGCR8, RBM34, LSM10, POTEI, POLE3, TUBD1, KHDC4, SP2, COQ7,
C16orf86, ACD, PHF23, MBTD1, USP18, NPIPA5, CKS1B, GTSF1, TMEM240, LEO1, LURAP1, NAGLU, ACOX1, LENG1, TAF12, TMEM82, IGSF3, MRPS28, DROSHA, NEK6, WDR48, SYVN1, CEP97, SLC2A1, C17orf58,
SCRN2, ENSA, MIEN1, MARCHF6, HNF1B, PARN, HMGA2, CEP152, GLRX3, SLBP, FOXRED1, GOLGA8M, DOCK6, LIMS1, KIF22, ALG12, FABP5, PEX6, ACTG1, MLX, WARS2, DPH1, NRDC, PXN, FBXW11,
MIGA2, MRPL46, SNRPB2, HSPB9, GGT1, PNRC2, FCGR1BP, PEX1, KEAP1, HSPA1A, RBX1, PLEC, GPI, LEMD2, RBM5, PMM2, DDX19B, PFDN4, MAD2L1BP, FITM2, PPM1J, MEMO1, FEM1A, DDI2, ZNF622,
SLC44A3, LINC02875, ANAPC7, GTSE1, NPIPB5, PEX14, FUS, TRIP13, TSPAN31, MARCHF5, LCN10, SLC35G6, UTP6, CCDC144NL, DNAJB6, CKAP2, GPR61, DHX35, UCHL5, MRPS2, TIPARP, HNRNPUL2, MTCH2, FUBP1, KRTAP5-2,
BIRC6, UBA6, SET, ABCB10, CSDE1, CERS2, SLC16A5, ASH2L, CTBP2, MT2A, BICDL2, KRTAP15-1, USE1, ARHGEF7, OXSM, MED25, PIGH, OGDH, ARID2, CDK4, VOPP1, GPATCH1, SAP130, WDR54, LRRC45,
SYNPO2L, BRAT1, GOLGA8N, YPEL1, KRT31, MECR, DNM1, ZCWPW2, GOLGA6L6, MPP3, RAD23B, CYB5R4, TLCD1, NEMF, REXO2, PEX10, CALM1, SNRPA, PITRM1, CCDC137, GTF3C3, INTS12, ZFR, PEX2, PPME1,
LRRC57, KCTD10, MCM10, WDR86, TUFM, PCDHA4, H2BC21, UQCC2, RNF123, GOLGA6B, HEATR6, TYMS, CORO1C, PPP2R2A, SCYL1, MATR3, SOCS3, ARF6, COQ5, PTTG1, SPTAN1, HNRNPCL1, EIF4E2, PTDSS1, TSC2,
ARHGAP23, CDH5, DMRTA2, PTMA, TENT4B, NSUN4, DPF2, MYCBP, NDUFB7, ANKRD17, EAPP, ACSL3, EDRF1, H2BC15, CPAMD8, PRUNE1, FAAP20, PABIR1, GDAP1, TMEM41B, MRPL23, USP19, ASPM, GGNBP2, NCOA4,
RAC3, ZNF385A, MRPS30, GPR84, AHCYL1, DUSP10, RAB10, SMAGP, OR6C4, DERL2, PPP6R3, PPP4R3A, ADAR, CNP, VPS36, CD2BP2, FOSL1, DDA1, TMEM127, NDUFB3, OPA1, ESRRA, RNASEH2A, ASF1B, DNAJC19,
TAF1A, SLC3A2, UBE2G2, TMED10, KCNJ4, SDHAF1, ADAT3, RSU1, LCMT1, FIS1, RER1, TRMT10C, WDR83, ESPN, LST1, PEF1, SIVA1, STN1
